# Prostate_Shepherd08_50genes_1

Organism: Homo sapiens
Source: GeneSigDB
Tissue: Prostate
Study organism: Human
Platform: Custom cDNA Array
Source paper: PMID 18398820, table11

TABLE I. Top 50GenesUp-RegulatedinCD133? Cells (Relative to Expression in CD133-)

Genes (46):
PLCH1, CXCL14, TCP11, ALDOB, ACSM2A, FGD2, CARTPT, MAGEA2, CRB1, MAP3K2, PCK1, GTF2A1L, TEX29, CDH2, SLC46A2, STMN2, TLR1, CAMK2A, GATM, APOH, CDKN3, BBOX1, BRD8, TRIM42, ADH4,
LTF, LDHC, GSTA2, PRM1, UGT2B10, CXCL8, GAGE12G, TRIM36, SAA1, WDR48, DDC, TSACC, ADGRB3, PBK, SPATA22, PROM1, PTGER3, LYZ, AQP4, GTSF1L, JCHAIN
